Organism: Homo sapiens
Source: Enrichr library Orphanet Augmented 2021
Set type: genes associated with a disease
Resource: http://www.orphadata.org/

Genes (101):
- ADPRM (ADP-ribose/CDP-alcohol diphosphatase, manganese dependent)
- ANKRD49 (ankyrin repeat domain 49)
- ARL14EP (ARF like GTPase 14 effector protein)
- ASTE1 (asteroid structure-specific endonuclease 1)
- BLOC1S5 (biogenesis of lysosomal organelles complex 1 subunit 5)
- C18ORF21
- C1D (C1D nuclear receptor corepressor)
- C1orf174 (chromosome 1 open reading frame 174)
- C8orf76 (chromosome 8 open reading frame 76)
- C9orf85 (chromosome 9 open reading frame 85)
- CCDC174 (coiled-coil domain containing 174)
- CCDC59 (coiled-coil domain containing 59)
- CMC1 (C-X9-C motif containing 1)
- CUTC (cutC copper transporter)
- DBR1 (debranching RNA lariats 1)
- DCLRE1C (DNA cross-link repair 1C)
- DDX59 (DEAD-box helicase 59)
- DUSP11 (dual specificity phosphatase 11)
- EXOSC1 (exosome component 1)
- EXOSC8 (exosome component 8)
- FDXACB1 (ferredoxin-fold anticodon binding domain containing 1)
- FSAF1 (40S small subunit processome assembly factor 1)
- GIN1 (gypsy retrotransposon integrase 1)
- GTF2B (general transcription factor IIB)
- GTPBP8 (GTP binding protein 8)
- HARBI1 (harbinger transposase derived 1)
- HAUS3 (HAUS augmin like complex subunit 3)
- HELQ (helicase, POLQ like)
- HSCB (HscB mitochondrial iron-sulfur cluster cochaperone)
- ING3 (inhibitor of growth family member 3)
- ISY1 (ISY1 spliceosome associated protein)
- KATNA1 (katanin catalytic subunit A1)
- LIAS (lipoic acid synthetase)
- LIPT1 (lipoyltransferase 1)
- LSM6 (LSM6 homolog, U6 small nuclear RNA and mRNA degradation associated)
- LSM8 (LSM8 homolog, U6 small nuclear RNA associated)
- MAT2B (methionine adenosyltransferase 2 non-catalytic beta subunit)
- MBD4 (methyl-CpG binding domain 4, DNA glycosylase)
- MED30 (mediator complex subunit 30)
- MED4 (mediator complex subunit 4)
- MED7 (mediator complex subunit 7)
- METTL18 (methyltransferase 18, RPL3 N3(tau)-histidine)
- METTL23 (methyltransferase 23, arginine)
- METTL4 (methyltransferase 4, N6-adenosine)
- MITD1 (microtubule interacting and trafficking domain containing 1)
- MRPS18C (mitochondrial ribosomal protein S18C)
- MTFMT (mitochondrial methionyl-tRNA formyltransferase)
- MTRF1 (mitochondrial translation release factor 1)
- MYNN (myoneurin)
- NGDN (neuroguidin)
- NGLY1 (N-glycanase 1)
- NSUN3 (NOP2/Sun RNA methyltransferase 3)
- OMA1 (OMA1 zinc metallopeptidase)
- PIGB (phosphatidylinositol glycan anchor biosynthesis class B)
- PIGBOS1 (PIGB opposite strand 1)
- POC5 (POC5 centriolar protein)
- POLR1H (RNA polymerase I subunit H)
- POP5 (POP5 ribonuclease P/MRP subunit)
- PPIL3 (peptidylprolyl isomerase like 3)
- PPP2R3C (protein phosphatase 2 regulatory subunit B''gamma)
- PTPN2 (protein tyrosine phosphatase non-receptor type 2)
- PUS3 (pseudouridine synthase 3)
- QRSL1 (glutaminyl-tRNA amidotransferase subunit QRSL1)
- RBM34 (RNA binding motif protein 34)
- RBM48 (RNA binding motif protein 48)
- RIOK2 (RIO kinase 2)
- RNFT1 (ring finger protein, transmembrane 1)
- RPF1 (ribosome production factor 1 homolog)
- RPP30 (ribonuclease P/MRP subunit p30)
- RPP38 (ribonuclease P/MRP subunit p38)
- RWDD3 (RWD domain containing 3)
- SDHAF2 (succinate dehydrogenase complex assembly factor 2)
- SFR1 (SWI5 dependent homologous recombination repair protein 1)
- SHLD1 (shieldin complex subunit 1)
- SRP19 (signal recognition particle 19)
- SS18L2 (SS18 like 2)
- SWSAP1 (SWIM-type zinc finger 7 associated protein 1)
- SYF2 (SYF2 pre-mRNA splicing factor)
- TAF12 (TATA-box binding protein associated factor 12)
- TATDN3 (TatD DNase domain containing 3)
- TBCCD1 (TBCC domain containing 1)
- TEFM (transcription elongation factor, mitochondrial)
- TGDS (TDP-glucose 4,6-dehydratase)
- THAP1 (THAP domain containing 1)
- TMEM267 (transmembrane protein 267)
- TPRKB (TP53RK binding protein)
- TRMO (tRNA methyltransferase O)
- TSLIG1 (tRNA splicing ligase complex subunit 1)
- TTC32 (tetratricopeptide repeat domain 32)
- TUBD1 (tubulin delta 1)
- UTP23 (UTP23 small subunit processome component)
- VCPKMT (valosin containing protein lysine methyltransferase)
- WDR53 (WD repeat domain 53)
- ZCCHC10 (zinc finger CCHC-type containing 10)
- ZCCHC4 (zinc finger CCHC-type containing 4)
- ZCCHC9 (zinc finger CCHC-type containing 9)
- ZNF2 (zinc finger protein 2)
- ZNF230 (zinc finger protein 230)
- ZNF394 (zinc finger protein 394)
- ZNF684 (zinc finger protein 684)
- ZNF830 (zinc finger protein 830)

Gene set: Lipoyl transferase 1 deficiency ORPHA:401862
